regulation of autophagosome maturation
Homo sapiens, Harmonizome dataset GO Biological Process Annotations 2023

Any process that modulates the frequency, rate or extent of autophagic vacuole maturation. (Gene Ontology, GO_1901096)

Link: http://amigo.geneontology.org/amigo/term/GO_1901096
Set type: biological process
Association: gene-biological process associations from curated gene annotations
Measurement: association by literature curation

Genes (17):
- ADRB2 (adrenoceptor beta 2)
- ATG12 (autophagy related 12)
- ATG5 (autophagy related 5)
- CALCOCO2 (calcium binding and coiled-coil domain 2)
- CLEC16A (C-type lectin domain containing 16A)
- CLN3 (CLN3 lysosomal/endosomal transmembrane protein, battenin)
- FYCO1 (FYVE and coiled-coil domain autophagy adaptor 1)
- IRGM (immunity related GTPase M)
- PHF23 (PHD finger protein 23)
- RUBCN (rubicon autophagy regulator)
- SMCR8 (SMCR8-C9orf72 complex subunit)
- TBC1D25 (TBC1 domain family member 25)
- TECPR1 (tectonin beta-propeller repeat containing 1)
- TMEM39A (transmembrane protein 39A)
- TOM1 (target of myb1 membrane trafficking protein)
- UBQLN4 (ubiquilin 4)
- UVRAG (UV radiation resistance associated)
